Organism: Homo sapiens
Source: Human Phenotype Ontology gene annotations

Genes with this phenotype in their diseases (5):
- LMNA (lamin A/C): Restrictive dermopathy (ORPHA:1662, very frequent)
- PIK3CA (phosphatidylinositol-4,5-bisphosphate 3-kinase catalytic subunit alpha): Congenital infiltrating lipomatosis of the face (ORPHA:583097, occasional)
- PLCB4 (phospholipase C beta 4): auriculocondylar syndrome 2 (OMIM:614669, 1/20)
- SF3B4 (splicing factor 3b subunit 4): Nager acrofacial dysostosis (OMIM:154400, 2/4)
- ZMPSTE24 (zinc metallopeptidase STE24): Restrictive dermopathy (ORPHA:1662, very frequent); restrictive dermopathy 1 (OMIM:275210)

Phenotype: Temporomandibular joint ankylosis
Bony fusion of the mandibular condyle to the base of the skull, resulting in limitation of jaw opening.
Identifier: HP:0012478
Synonyms: Ankylosis of temporomandibular joint; Freezing of jaw joint; Freezing of the temporomandibular joint; Jaw ankylosis; Rigidity of the temporomandibular joint; Temporomandibular joint fusion
Parent terms: is a Abnormality of the temporomandibular joint
